# fructose 6-phosphate metabolic process

Organism: Gallus gallus
Source: Gene Ontology annotations
Aspect: biological process
Evidence codes: IBA biological aspect of ancestor; IEA electronic annotation

The chemical reactions and pathways involving fructose 6-phosphate, also known as F6P. The D-enantiomer is an important intermediate in glycolysis, gluconeogenesis, and fructose metabolism.

Genes annotated directly (5):
- FBP1 (fructose-bisphosphatase 1): involved in, IEA
- GFPT1 (glutamine--fructose-6-phosphate transaminase 1): involved in, IBA; IEA
- PFKL (phosphofructokinase, liver type): involved in, IEA; IBA
- PFKM (phosphofructokinase, muscle): involved in, IEA; IBA
- PFKP (phosphofructokinase, platelet): involved in, IEA; IBA

Further genes annotated to more specific terms (1):
MPI

Identifier: GO:0006002
Synonyms: fructose 6-phosphate metabolism
Parent terms: is a organophosphate metabolic process; is a carbohydrate derivative metabolic process
Child terms with annotated genes: mannose to fructose-6-phosphate catabolic process (1)
